Organism: Drosophila melanogaster
Source: Gene Ontology annotations
Aspect: cellular component
Evidence codes: IBA biological aspect of ancestor; IDA direct assay; IEA electronic annotation; IPI physical interaction

Genes annotated directly (13):
- pho (pleiohomeotic): part of, IDA PMID:16618800; IPI PMID:16618800
- CG18004 (uncharacterized protein): part of, IEA; IBA
- CG10395 (uncharacterized protein): part of, IEA; IBA
- Arp5 (Actin-related protein 5): part of, IDA PMID:16618800; IPI PMID:16618800; IBA
- rept (reptin): part of, IDA PMID:16618800; IPI PMID:16618800; IBA
- CG11970 (uncharacterized protein): part of, IEA
- Act5C (Actin 5C): part of, IDA PMID:16618800; IPI PMID:16618800
- Arp8 (Actin-related protein 8): part of, IDA PMID:16618800; IPI PMID:16618800; IBA
- Rcd5 (Reduction in Cnn dots 5): part of, IPI PMID:16618800; IEA
- pont (pontin): part of, IDA PMID:16618800; IPI PMID:16618800; IBA
- Ino80: part of, IDA PMID:16618800; IPI PMID:16618800; IEA; IBA
- CG12659 (uncharacterized protein): part of, IEA; IBA
- CG32202 (uncharacterized protein): part of, IBA

GO term: Ino80 complex
A multisubunit protein complex that contains the Ino80p ATPase; exhibits chromatin remodeling activity.
Identifier: GO:0031011
Synonyms: INO80 chromatin remodeling complex
Parent terms: is a INO80-type complex; part of nuclear chromosome
